intramolecular transferase activity
Mus musculus, Gene Ontology annotations

Catalysis of the transfer of a functional group from one position to another within a single molecule.

Identifier: GO:0016866
Synonyms: mutase activity
Parent terms: is a isomerase activity
Child terms with annotated genes: methylmalonyl-CoA mutase activity (1); pseudouridine synthase activity (13); intramolecular phosphotransferase activity (9); intramolecular aminotransferase activity (1); oxidosqualene cyclase activity (1); intramolecular hydroxytransferase activity (2)
Aspect: molecular function
Evidence codes: IEA electronic annotation

Genes annotated directly (2):
- Lss (lanosterol synthase): enables, IEA
- Mmut (methylmalonyl-Coenzyme A mutase): enables, IEA

Further genes annotated to more specific terms (25):
Alox15, Aloxe3, Bpgm, Dkc1, Pgam1, Pgam2, Pgm1, Pgm2, Pgm2l1, Pgm3, Pmm1, Pmm2, Pus1, Pus10, Pus3, Pus7, Pus7l, Pusl1, Rpusd1, Rpusd2, Rpusd3, Rpusd4, Tmem86b, Trub1, Trub2
